PMC3226388__F3
Homo sapiens, Harmonizome dataset PFOCR Pathway Figure Associations 2023

Mammalian target of rapamycin complex 1 (mTORC1) signaling pathway (Pathway Figure Optical Character Recognition, )

Study: PMC3226388
Link: https://pfocr.wikipathways.org/figures/PMC3226388__F3.html
Set type: pathway

Genes (7):
- EEF2K (eukaryotic elongation factor 2 kinase)
- MTOR (mechanistic target of rapamycin kinase)
- PDCD4 (programmed cell death 4)
- RHEB (Ras homolog, mTORC1 binding)
- RPS6 (ribosomal protein S6)
- TSC1 (TSC complex subunit 1)
- TSC2 (TSC complex subunit 2)
